SUNITINIB
Homo sapiens, Enrichr library DGIdb Drug Targets 2024

Set type: protein targets of a drug or compound
Resource: https://dgidb.org/

Genes (39):
BAP1, CA9, CSF1R, CXCL8, CYP3A4, EWSR1, FGFR1, FGFR2, FLT1, FLT3, FLT4, HIF1A, HMOX1, IL4R, KDM5C, KDR, KIT, MKI67, NOS3, NR1I2, NR1I3, PBRM1, PDGFA, PDGFB, PDGFC,
PDGFD, PDGFRA, PDGFRB, POR, PTEN, PTPN12, PTPRB, RET, SLC22A5, TP53, VEGFA, VEGFC, VHL, YES1
